Curated Gene Ontology annotations of one organism
Evidence codes: IDA direct assay; IPI physical interaction; ISS sequence or structural similarity

molecular function inhibitor activity (molecular function, GO:0140678)
- vpx (Protein Vpx): enables, IDA (has input UniProtKB:Q86WV6; part of symbiont-mediated suppression of host NF-kappaB cascade) PMID:31659299

protein binding (molecular function, GO:0005515)
- gag (Gag polyprotein): enables, IPI with UniProtKB:Q99816 PMID:37100772; enables, IPI with UniProtKB:Q99816 PMID:37219487

symbiont-mediated suppression of host NF-kappaB cascade (biological process, GO:0085034)
- vpx: involved in, IDA PMID:31659299

host cell plasma membrane (cellular component, GO:0020002)
- gag: located in, ISS

virion membrane (cellular component, GO:0055036)
- gag: located in, ISS

Organism: Human immunodeficiency virus type 2 (ISOLATE BEN)
